Highly expressed in Fibroblast periodontal fetal
Rattus norvegicus, miEAA, Cellular miRNAome Highly expressed mature

microRNAs (7):
rno-miR-21-5p, rno-miR-100-5p, rno-miR-92a-3p, rno-miR-222-3p, rno-miR-127-3p, rno-let-7c-5p, rno-miR-22-3p
